Relations of Homo sapiens RPL28 in curated interaction databases, through Pathway Commons

RPL28 interacts with ACE2 (BioGRID) [PMID 36057605]; ADARB1 (BioGRID) [PMID 32433965]; ADGRV1 (IntAct/BioGRID) [PMID 28514442]; AGO1 (IntAct) [PMID 17932509]; AGO2 (IntAct) [PMID 17932509]; AGR2 (BioGRID) [PMID 30575818]; AKAP11 (IntAct/BioGRID) [PMID 28514442]; ANLN (BioGRID) [PMID 31586073]; API5 (BioGRID) [PMID 27684187]; APOBEC3C (BioGRID) [PMID 33961781]; APP (IntAct) [PMID 32814053]; ARAF (BioGRID) [PMID 29777862]; ARPC1B (BioGRID) [PMID 36380368]; ARRB2 (IntAct/BioGRID) [PMID 17620599]; ASH1L (BioGRID) [PMID 33961781]; ATG13 (BioGRID) [PMID 35271311]; ATG4B (BioGRID) [PMID 35271311]; BAP1 (BioGRID) [PMID 35446349]; BBX (BioGRID) [PMID 33961781]; BIRC3 (BioGRID) [PMID 30948266]; BMI1 (IntAct) [PMID 34316702]; BMP4 (BioGRID) [PMID 27684187]; BMS1 (BioGRID) [PMID 33961781]; BRCA1 (BioGRID) [PMID 25184681, 26831064]; BRD4 (BioGRID) [PMID 30554943, 31239290].
RPL28 interacts with BRIX1 (IntAct/BioGRID) [PMID 28514442, 33961781]; BTF3 (BioGRID) [PMID 33644029]; BUD13 (BioGRID) [PMID 33961781]; C12orf43 (BioGRID) [PMID 33961781]; C1QBP (IntAct/BioGRID) [PMID 28514442, 33961781]; C7orf50 (BioGRID) [PMID 33961781]; CALD1 (BioGRID) [PMID 35271311]; CAND1 (IntAct/BioGRID) [PMID 21145461]; CAPZB (BioGRID) [PMID 35271311]; CCDC106 (BioGRID) [PMID 33961781]; CCDC8 (BioGRID) [PMID 24711643]; CCNDBP1 (IntAct/BioGRID) [PMID 21516116, 25416956, 32296183]; CCNF (BioGRID) [PMID 33729478, 36114006]; CDC42BPA (IntAct/BioGRID) [PMID 28514442]; CDC42BPG (BioGRID) [PMID 33961781]; CDK12 (BioGRID) [PMID 33961781]; CDK2 (BioGRID) [PMID 21319273]; CDK7 (BioGRID) [PMID 36042349]; CDK9 (BioGRID) [PMID 26209609]; CDKN2AIP (BioGRID) [PMID 33961781]; CEBPZ (BioGRID) [PMID 33961781]; CELSR2 (IntAct/BioGRID) [PMID 28514442]; CENPC (BioGRID) [PMID 33961781]; CENPH (BioGRID) [PMID 33961781]; CENPN (BioGRID) [PMID 33961781].
RPL28 interacts with CENPO (BioGRID) [PMID 33961781]; CENPP (BioGRID) [PMID 33961781]; CENPQ (BioGRID) [PMID 33961781]; CENPT (BioGRID) [PMID 33961781]; CENPU (IntAct/BioGRID) [PMID 28514442, 33961781]; CEP63 (IntAct) [PMID 35709258]; CFTR (IntAct/BioGRID) [PMID 26618866, 29924966, 31324722, 36012204]; CHD3 (BioGRID) [PMID 28977666]; CHMP4C (BioGRID) [PMID 31586073]; CIT (BioGRID) [PMID 31586073]; CMAS (BioGRID) [PMID 33961781]; CMTR1 (BioGRID) [PMID 30320910]; COASY (BioGRID) [PMID 33961781]; COPS5 (IntAct/BioGRID) [PMID 21145461]; COX15 (IntAct/BioGRID) [PMID 29128334]; CTBP1 (IntAct) [PMID 31041561]; CTCF (BioGRID) [PMID 30459231, 33961781, 35271311]; CTNNB1 (BioGRID) [PMID 27684187]; CUL1 (IntAct/BioGRID) [PMID 21145461]; CUL2 (IntAct/BioGRID) [PMID 21145461]; CUL3 (BioGRID) [PMID 35563538]; CYLD (BioGRID) [PMID 27591049]; DCC (IntAct/BioGRID) [PMID 20434207]; DCTN4 (BioGRID) [PMID 28718761]; DDRGK1 (BioGRID) [PMID 32807901].
RPL28 interacts with DDX18 (BioGRID) [PMID 33961781]; DDX21 (BioGRID) [PMID 33961781]; DDX24 (BioGRID) [PMID 33961781]; DDX27 (BioGRID) [PMID 33961781]; DDX31 (BioGRID) [PMID 33961781]; DDX50 (BioGRID) [PMID 33961781]; DDX51 (BioGRID) [PMID 33961781]; DDX54 (BioGRID) [PMID 33961781]; DDX55 (BioGRID) [PMID 33961781]; DDX56 (BioGRID) [PMID 33961781]; DHFR2 (BioGRID) [PMID 34079125]; DHX35 (BioGRID) [PMID 33961781]; DKC1 (IntAct/BioGRID) [PMID 28514442, 33961781]; DNAJC1 (BioGRID) [PMID 33957083]; DNAJC2 (BioGRID) [PMID 33957083]; DNM1L (IntAct/BioGRID) [PMID 29128334]; DNTTIP2 (BioGRID) [PMID 33961781]; DPP4 (BioGRID) [PMID 34709727]; DRG1 (BioGRID) [PMID 35271311]; DYNC1I1 (BioGRID) [PMID 28718761]; DYNC1I2 (BioGRID) [PMID 28718761]; DYRK2 (IntAct) [PMID 32707033]; EBNA1BP2 (BioGRID) [PMID 33961781]; ECT2 (BioGRID) [PMID 31586073]; EFTUD2 (BioGRID) [PMID 28515276].
RPL28 interacts with EIF2S3 (BioGRID) [PMID 35271311]; EIF4A3 (IntAct/BioGRID) [PMID 23084401]; EMC4 (BioGRID) [PMID 35271311]; EMC9 (BioGRID) [PMID 35271311]; ENY2 (BioGRID) [PMID 35271311]; ESR1 (IntAct/BioGRID) [PMID 21182205, 23403292]; EZH2 (BioGRID) [PMID 36517590]; FAM111A (BioGRID) [PMID 33961781]; FAM90A1 (IntAct) [PMID 35016035]; FANCD2 (BioGRID) [PMID 31180492]; FAT3 (IntAct/BioGRID) [PMID 28514442]; FAT4 (IntAct/BioGRID) [PMID 28514442]; FAU (IntAct) [PMID 25901680, 29143818]; FBP1 (BioGRID) [PMID 32041737]; FBXO6 (BioGRID) [PMID 22268729]; FBXW7 (BioGRID) [PMID 33658012]; FN1 (IntAct/BioGRID) [PMID 19738201]; FOLR1 (BioGRID) [PMID 34185411]; FOXA1 (BioGRID) [PMID 27926873, 30572598]; FREM2 (IntAct/BioGRID) [PMID 28514442]; FTSJ3 (IntAct/BioGRID) [PMID 28514442, 33961781]; G3BP2 (BioGRID) [PMID 35271311]; GABARAP (IntAct) [PMID 20562859]; GABARAPL2 (IntAct) [PMID 20562859]; GLYR1 (IntAct/BioGRID) [PMID 28514442, 33961781].
RPL28 interacts with GPRASP2 (IntAct/BioGRID) [PMID 28514442]; GRSF1 (BioGRID) [PMID 23473034]; GRWD1 (BioGRID) [PMID 29991511]; GTF2I (BioGRID) [PMID 22863883]; GTF3C1 (BioGRID) [PMID 33961781]; GTF3C2 (BioGRID) [PMID 33961781]; GTPBP10 (BioGRID) [PMID 33961781]; GTPBP4 (BioGRID) [PMID 33961781]; GZF1 (BioGRID) [PMID 33961781]; H1-1 (IntAct/BioGRID) [PMID 28514442]; H1-2 (IntAct/BioGRID) [PMID 28514442]; H1-3 (IntAct/BioGRID) [PMID 28514442]; H4C1 (BioGRID) [PMID 30804502]; H4C11 (BioGRID) [PMID 30804502]; H4C12 (BioGRID) [PMID 30804502]; H4C13 (BioGRID) [PMID 30804502]; H4C14 (BioGRID) [PMID 30804502]; H4C15 (BioGRID) [PMID 30804502]; H4C16 (BioGRID) [PMID 30804502]; H4C2 (BioGRID) [PMID 30804502]; H4C3 (BioGRID) [PMID 30804502]; H4C4 (BioGRID) [PMID 30804502]; H4C5 (BioGRID) [PMID 30804502]; H4C6 (BioGRID) [PMID 30804502]; H4C8 (BioGRID) [PMID 30804502].
RPL28 interacts with H4C9 (BioGRID) [PMID 30804502]; HASPIN (IntAct/BioGRID) [PMID 28514442]; HBP1 (BioGRID) [PMID 29911972]; HDAC6 (BioGRID) [PMID 35676659]; HNRNPLL (BioGRID) [PMID 33961781]; HNRNPU (IntAct/BioGRID) [PMID 26496610]; HSPA1A (BioGRID) [PMID 32687490]; HSPA1B (BioGRID) [PMID 32687490]; HSPA5 (BioGRID) [PMID 36042349]; HSPA7 (BioGRID) [PMID 32687490]; HSPA8 (BioGRID) [PMID 32687490]; IFFO1 (IntAct/BioGRID) [PMID 28514442]; IKZF1 (BioGRID) [PMID 35583604]; IKZF3 (BioGRID) [PMID 35583604]; ILF3 (BioGRID) [PMID 35271311]; INAVA (IntAct/BioGRID) [PMID 29420262]; INO80B (BioGRID) [PMID 28561026]; INS (BioGRID) [PMID 32457219]; ITFG1 (BioGRID) [PMID 25437307]; ITGA4 (BioGRID) [PMID 22623428]; ITGB3BP (BioGRID) [PMID 33961781]; JUN (IntAct) [PMID 25609649]; JUP (BioGRID) [PMID 27684187]; KBTBD4 (BioGRID) [PMID 33417871]; KCNK3 (IntAct) [PMID 36012204].
RPL28 interacts with KIAA0232 (IntAct/BioGRID) [PMID 28514442]; KIF11 (IntAct/BioGRID) [PMID 26496610]; KIF14 (BioGRID) [PMID 31586073]; KIF20A (BioGRID) [PMID 31586073]; KIF23 (BioGRID) [PMID 31586073]; KLF12 (IntAct/BioGRID) [PMID 35140242]; KLF15 (IntAct/BioGRID) [PMID 35140242]; KLF3 (IntAct/BioGRID) [PMID 35140242]; KLHL15 (IntAct/BioGRID) [PMID 28514442]; KLHL21 (IntAct/BioGRID) [PMID 28514442]; L1TD1 (IntAct) [PMID 25702638]; LARP7 (BioGRID) [PMID 29845934]; LBR (BioGRID) [PMID 33961781]; LENG8 (BioGRID) [PMID 33961781]; LGALS9 (BioGRID) [PMID 31995728]; LIN28A (IntAct) [PMID 34816099]; LRRK2 (IntAct) [PMID 31046837]; LYAR (IntAct) [PMID 17353931]; MAGEB2 (IntAct/BioGRID) [PMID 17353931, 33961781]; MAGOH (IntAct/BioGRID) [PMID 23084401]; MAK16 (BioGRID) [PMID 33961781]; MAP1LC3B (BioGRID) [PMID 31006538]; MAP2K3 (BioGRID) [PMID 27684187]; MAP2K5 (IntAct/BioGRID) [PMID 21988832]; MAP3K14 (IntAct/BioGRID) [PMID 31980649].
RPL28 interacts with MAP4 (BioGRID) [PMID 35271311]; MAPT (IntAct) [PMID 26269332, 26402096, 35063084]; MATN2 (BioGRID) [PMID 27684187]; MATR3 (BioGRID) [PMID 29511296]; MBD4 (BioGRID) [PMID 31476572]; MCM2 (BioGRID) [PMID 25963833]; MCM3AP (BioGRID) [PMID 33961781]; MEN1 (BioGRID) [PMID 35850772]; MEPCE (BioGRID) [PMID 29845934]; METAP2 (BioGRID) [PMID 35271311]; MICALL2 (BioGRID) [PMID 36307841]; MTF1 (BioGRID) [PMID 28416769]; MYBBP1A (BioGRID) [PMID 33961781]; MYC (BioGRID) [PMID 29467282, 35013218, 36424410]; MYCN (BioGRID) [PMID 35013218]; NAA40 (BioGRID) [PMID 33916271]; NCAPH (BioGRID) [PMID 35271311]; NCL (IntAct/BioGRID) [PMID 27049334, 28514442]; NDN (BioGRID) [PMID 32529326]; NEPRO (BioGRID) [PMID 26472760]; NFX1 (BioGRID) [PMID 31059266]; NIFK (BioGRID) [PMID 33961781]; NIP7 (BioGRID) [PMID 33961781]; NLE1 (BioGRID) [PMID 33961781]; NLRP7 (BioGRID) [PMID 33838681].
RPL28 interacts with NOC2L (BioGRID) [PMID 33961781]; NOC3L (BioGRID) [PMID 33961781]; NOL8 (BioGRID) [PMID 33961781]; NOP2 (BioGRID) [PMID 33961781]; NPM1 (BioGRID) [PMID 35271311]; NPM3 (BioGRID) [PMID 35271311]; NR2C2 (BioGRID) [PMID 30463901]; NSA2 (BioGRID) [PMID 33961781]; NSD2 (IntAct/BioGRID) [PMID 28514442, 33961781]; NSUN4 (BioGRID) [PMID 33961781]; NVL (BioGRID) [PMID 33961781]; PA2G4 (IntAct/BioGRID) [PMID 15064750, 33479117]; PAGE4 (BioGRID) [PMID 32698014]; PAK1IP1 (BioGRID) [PMID 33961781]; PAK4 (IntAct) [PMID 29100370]; PAN2 (BioGRID) [PMID 23398456]; PANX1 (BioGRID) [PMID 34079125]; PCBP1 (BioGRID) [PMID 27684187]; PCSK9 (BioGRID) [PMID 23085658]; PDCD11 (BioGRID) [PMID 33961781]; PDHA1 (IntAct/BioGRID) [PMID 29128334]; PDZD8 (BioGRID) [PMID 35271311]; PEX14 (IntAct/BioGRID) [PMID 28514442]; PFN1 (BioGRID) [PMID 33596420]; PHB1 (BioGRID) [PMID 27025967].
RPL28 interacts with PIH1D1 (BioGRID) [PMID 28515276]; PINK1 (BioGRID) [PMID 31300519]; PLCH1 (IntAct/BioGRID) [PMID 28514442]; PLEKHA4 (BioGRID) [PMID 31091453]; POLE (IntAct/BioGRID) [PMID 28514442]; POLE2 (IntAct/BioGRID) [PMID 28514442]; POLR2C (BioGRID) [PMID 34079125]; PPAN (IntAct/BioGRID) [PMID 28514442, 33961781]; PPIE (BioGRID) [PMID 27684187]; PPP1CC (IntAct/BioGRID) [PMID 28330616, 30344098]; PRDM15 (BioGRID) [PMID 33961781]; PRKAB2 (IntAct) [PMID 24625528]; PRKN (BioGRID) [PMID 32929329, 35256949, 35509820]; PRKRA (BioGRID) [PMID 33961781]; PRP4K (BioGRID) [PMID 33961781]; PSPC1 (BioGRID) [PMID 35271311]; PSTPIP1 (IntAct) [PMID 17353931]; PTEN (BioGRID) [PMID 31685992]; PTK2 (BioGRID) [PMID 34079125]; PTPN21 (BioGRID) [PMID 28675297]; PTPN6 (IntAct/BioGRID) [PMID 31980649]; PTPRD (IntAct/BioGRID) [PMID 28514442]; PTPRK (IntAct/BioGRID) [PMID 28514442, 33961781]; PUM3 (IntAct/BioGRID) [PMID 28514442, 33961781]; PXN (BIND) [PMID 15163412].
RPL28 interacts with RAB5A (IntAct/BioGRID) [PMID 31980649]; RACK1 (IntAct/BioGRID) [PMID 25901680, 29143818, 35271311]; RANBP9 (BioGRID) [PMID 34383978, 35833506]; RARA (BioGRID) [PMID 35271311]; RB1CC1 (BioGRID) [PMID 34226595]; RBM28 (IntAct/BioGRID) [PMID 28514442, 33961781]; RBM34 (IntAct/BioGRID) [PMID 28514442, 33961781]; RBM39 (BioGRID) [PMID 28302793]; RBM42 (BioGRID) [PMID 35271311]; RBM8A (BioGRID) [PMID 35271311]; RBX1 (BioGRID) [PMID 30349055]; RC3H1 (BioGRID) [PMID 26170170]; RC3H2 (BioGRID) [PMID 30209976]; RCHY1 (BioGRID) [PMID 34091597]; RECQL4 (BioGRID) [PMID 29229926, 34921745]; REST (BioGRID) [PMID 27976729]; REXO4 (BioGRID) [PMID 33961781]; RIOK1 (BioGRID) [PMID 21081503]; RNF113A (BioGRID) [PMID 35819319]; RNF2 (BioGRID) [PMID 24457600]; RPF1 (BioGRID) [PMID 33961781]; RPF2 (BioGRID) [PMID 33961781]; RPL10A (IntAct) [PMID 25901680, 29143818]; RPL10L (IntAct) [PMID 25901680, 29143818, 33479117]; RPL11 (IntAct/BioGRID) [PMID 25901680, 29143818, 33479117, 33961781, 35271311].
RPL28 interacts with RPL13 (IntAct/BioGRID) [PMID 25901680, 26344197, 29143818, 33479117]; RPL13A (IntAct) [PMID 25901680, 29143818, 33479117]; RPL14 (IntAct/BioGRID) [PMID 25901680, 26344197, 28514442, 29143818, 33479117]; RPL15 (IntAct) [PMID 25901680, 29143818, 33479117]; RPL17 (IntAct/BioGRID) [PMID 25901680, 29143818, 33479117, 33961781]; RPL18 (IntAct/BioGRID) [PMID 25901680, 28514442, 29143818, 33479117, 33961781]; RPL18A (IntAct/BioGRID) [PMID 25901680, 28514442, 29143818, 33479117]; RPL19 (IntAct/BioGRID) [PMID 25901680, 26344197, 28514442, 29143818, 33479117, 35271311]; RPL21 (IntAct/BioGRID) [PMID 25901680, 26344197, 29143818, 33479117]; RPL22 (IntAct) [PMID 25901680, 29143818, 33479117]; RPL23 (IntAct/BioGRID) [PMID 25901680, 26344197, 29143818]; RPL23A (IntAct/BioGRID) [PMID 25901680, 26344197, 29143818, 33479117]; RPL24 (IntAct) [PMID 25901680, 29143818, 33479117]; RPL26 (IntAct) [PMID 25901680, 29143818, 33479117]; RPL26L1 (IntAct/BioGRID) [PMID 28514442, 33961781]; RPL27 (IntAct/BioGRID) [PMID 25901680, 28514442, 29143818, 33479117]; RPL27A (IntAct) [PMID 25901680, 29143818, 33479117]; RPL29 (IntAct) [PMID 25901680, 29143818, 33479117]; RPL3 (IntAct/BioGRID) [PMID 25901680, 26344197, 28514442, 29143818, 33479117, 33961781]; RPL30 (IntAct/BioGRID) [PMID 25901680, 28514442, 29143818, 33479117, 33961781]; RPL31 (IntAct) [PMID 25901680, 29143818]; RPL32 (IntAct/BioGRID) [PMID 25901680, 28514442, 29143818, 33479117]; RPL34 (IntAct/BioGRID) [PMID 25901680, 26344197, 29143818, 33479117]; RPL35 (IntAct/BioGRID) [PMID 25901680, 26344197, 29143818, 33479117]; RPL35A (IntAct) [PMID 25901680, 29143818, 33479117].
RPL28 interacts with RPL36 (IntAct/BioGRID) [PMID 25901680, 26344197, 28514442, 29143818, 33479117]; RPL36A (IntAct) [PMID 25901680, 29143818, 33479117]; RPL36AL (BioGRID) [PMID 33961781]; RPL37 (IntAct) [PMID 25901680, 29143818, 33479117]; RPL37A (IntAct/BioGRID) [PMID 25901680, 29143818, 33479117, 33961781]; RPL38 (IntAct/BioGRID) [PMID 25901680, 26344197, 29143818, 33479117]; RPL39 (IntAct) [PMID 25901680, 29143818, 33479117]; RPL4 (IntAct/BioGRID) [PMID 25901680, 28514442, 29143818, 30021884, 33479117, 33961781]; RPL41 (IntAct) [PMID 25901680, 29143818]; RPL5 (IntAct/BioGRID) [PMID 25901680, 26344197, 28514442, 29143818, 33479117, 33961781 and 1 more]; RPL6 (IntAct/BioGRID) [PMID 25901680, 28514442, 29143818, 33479117]; RPL7 (IntAct/BioGRID) [PMID 25901680, 26344197, 29143818, 33479117]; RPL7A (IntAct/BioGRID) [PMID 25901680, 28514442, 29143818, 33479117]; RPL7L1 (BioGRID) [PMID 33961781]; RPL8 (IntAct/BioGRID) [PMID 22863883, 25901680, 28514442, 29143818, 33479117]; RPL9 (IntAct/BioGRID) [PMID 25901680, 29143818, 33479117, 33961781]; RPL9P7 (IntAct/BioGRID) [PMID 25901680, 29143818, 33479117, 33961781]; RPL9P8 (IntAct/BioGRID) [PMID 25901680, 29143818, 33479117, 33961781]; RPLP0 (IntAct/BioGRID) [PMID 26344197, 28514442, 33961781]; RPLP1 (BioGRID) [PMID 26344197]; RPLP2 (IntAct/BioGRID) [PMID 26344197, 28514442, 33961781]; RPS10 (IntAct/BioGRID) [PMID 22863883, 25901680, 29143818]; RPS11 (IntAct/BioGRID) [PMID 25901680, 26344197, 29143818]; RPS12 (IntAct) [PMID 29143818]; RPS13 (IntAct) [PMID 25901680, 29143818].
RPL28 interacts with RPS14 (IntAct/BioGRID) [PMID 25901680, 26344197, 29143818]; RPS15 (IntAct/BioGRID) [PMID 25901680, 26344197, 29143818]; RPS15A (IntAct/BioGRID) [PMID 25901680, 26344197, 29143818]; RPS16 (IntAct/BioGRID) [PMID 25901680, 26344197, 29143818, 35271311]; RPS17 (IntAct) [PMID 25901680, 29143818]; RPS18 (IntAct/BioGRID) [PMID 22863883, 25901680, 29143818]; RPS19 (IntAct/BioGRID) [PMID 22863883, 25901680, 26344197, 29143818]; RPS2 (IntAct/BioGRID) [PMID 22863883, 25901680, 29143818]; RPS20 (IntAct) [PMID 25901680, 29143818]; RPS21 (IntAct) [PMID 25901680, 29143818]; RPS23 (IntAct/BioGRID) [PMID 22863883, 25901680, 26344197, 29143818]; RPS24 (IntAct) [PMID 25901680, 29143818]; RPS25 (IntAct/BioGRID) [PMID 25901680, 26344197, 29143818]; RPS26 (IntAct) [PMID 25901680, 29143818]; RPS27 (IntAct) [PMID 25901680, 29143818]; RPS27A (IntAct) [PMID 25901680, 29143818]; RPS28 (IntAct) [PMID 25901680, 29143818]; RPS29 (IntAct/BioGRID) [PMID 22863883, 25901680, 29143818]; RPS3 (IntAct/BioGRID) [PMID 22863883, 25901680, 29143818]; RPS3A (IntAct/BioGRID) [PMID 22863883, 25901680, 26344197, 28514442, 29143818]; RPS4X (IntAct) [PMID 25901680, 29143818]; RPS5 (IntAct) [PMID 25901680, 29143818]; RPS6 (IntAct/BioGRID) [PMID 25901680, 26344197, 29143818, 29568061]; RPS7 (IntAct) [PMID 25901680, 29143818]; RPS8 (IntAct/BioGRID) [PMID 25901680, 28514442, 29143818].
RPL28 interacts with RPS9 (IntAct) [PMID 25901680, 29143818]; RPSA (IntAct) [PMID 25901680, 29143818]; RRP15 (BioGRID) [PMID 33961781]; RRP1B (IntAct/BioGRID) [PMID 20926688, 33961781]; RRP8 (IntAct/BioGRID) [PMID 28514442, 33961781]; RRS1 (BioGRID) [PMID 33961781]; RSBN1 (BioGRID) [PMID 33961781]; RSL1D1 (BioGRID) [PMID 33961781]; RSL24D1 (BioGRID) [PMID 33961781]; RTCA (IntAct) [PMID 17353931]; SAR1A (BioGRID) [PMID 35844135]; SAR1B (BioGRID) [PMID 35844135]; SCAF1 (BioGRID) [PMID 33961781]; SDAD1 (BioGRID) [PMID 33961781]; SDCBP (IntAct/BioGRID) [PMID 28514442]; SEC61B (BioGRID) [PMID 35271311]; SGO1 (HPRD) [PMID 16541025]; SIPA1L2 (IntAct/BioGRID) [PMID 28514442]; SLC4A7 (BioGRID) [PMID 33961781]; SMAD4 (BIND/IntAct/BioGRID/HPRD) [PMID 15231748]; SNRNP70 (BioGRID) [PMID 29802200]; SOAT1 (IntAct/BioGRID) [PMID 29128334]; SPRTN (BioGRID) [PMID 33567341]; SPTY2D1 (BioGRID) [PMID 33961781]; SRBD1 (BioGRID) [PMID 33961781].
RPL28 interacts with SRP14 (IntAct/BioGRID) [PMID 30021884]; SRP19 (BioGRID) [PMID 35271311]; SRP68 (BioGRID) [PMID 33961781, 35271311]; SRP72 (BioGRID) [PMID 33961781, 35271311]; SRP9 (BioGRID) [PMID 35271311]; SRPK1 (BioGRID) [PMID 33961781]; SRPK2 (BioGRID) [PMID 33961781]; SRRM1 (BioGRID) [PMID 33961781]; STAU1 (IntAct/BioGRID/HPRD) [PMID 15121898, 33961781]; STAU2 (BioGRID) [PMID 33961781]; SURF6 (BioGRID) [PMID 33961781]; TAF1 (BIND) [PMID 12808131]; TAF1A (BioGRID) [PMID 33961781]; TAF1B (BioGRID) [PMID 33961781]; TAF1C (BioGRID) [PMID 33961781]; TAF1D (BioGRID) [PMID 33961781]; TAGLN (IntAct) [PMID 32774160]; TARDBP (BioGRID) [PMID 20020773]; TDRD3 (BioGRID) [PMID 18632687]; TENT4B (BioGRID) [PMID 33961781]; TIPARP (BioGRID) [PMID 35439318]; TMEM230 (IntAct/HPRD) [PMID 16169070]; TNF (BioGRID) [PMID 27545878]; TOP2A (BioGRID) [PMID 35271311]; TP53 (BioGRID) [PMID 25144556].
RPL28 interacts with TRIM23 (BioGRID) [PMID 35844135]; TRIM25 (IntAct/BioGRID) [PMID 22810585, 29117863]; TRIM31 (BioGRID) [PMID 34650049]; TRIM37 (BioGRID) [PMID 32908313, 33194618]; TRIM67 (BioGRID) [PMID 36215168]; TRIP4 (BioGRID) [PMID 27684187]; TRMT1L (BioGRID) [PMID 33961781]; TRO (IntAct/BioGRID) [PMID 28514442]; TTF1 (BioGRID) [PMID 33961781]; TUBA4A (IntAct/BioGRID) [PMID 28514442]; TUBA8 (BioGRID) [PMID 33961781]; TUBB3 (IntAct/BioGRID) [PMID 28514442]; TUT7 (BioGRID) [PMID 33961781]; UBA52 (IntAct) [PMID 25901680, 29143818, 33479117]; UBC (BioGRID) [PMID 16196087, 33141564]; UBE2D1 (IntAct) [PMID 19549727]; UBE2D3 (IntAct) [PMID 19549727]; UBL4A (BioGRID) [PMID 23246001]; UFL1 (BioGRID) [PMID 32807901]; URB1 (BioGRID) [PMID 33961781]; URB2 (BioGRID) [PMID 33961781]; USP15 (BioGRID) [PMID 32671073]; VCAM1 (IntAct) [PMID 22623428]; VDAC1 (IntAct/BioGRID) [PMID 29128334]; VRK1 (BioGRID) [PMID 28927264].
RPL28 interacts with WDR12 (BioGRID) [PMID 33961781]; WDR74 (BioGRID) [PMID 33961781]; WDR77 (BioGRID) [PMID 28977470]; WWP1 (BioGRID) [PMID 35264565]; WWP2 (BioGRID) [PMID 31048545]; XPC (IntAct) [PMID 34591642]; XPO1 (BioGRID) [PMID 26673895]; YTHDC2 (BioGRID) [PMID 33961781]; ZBTB7A (BioGRID) [PMID 26446488]; ZC3H10 (BioGRID) [PMID 33961781]; ZC3H18 (IntAct/BioGRID) [PMID 29298432]; ZC3HAV1 (BioGRID) [PMID 33961781]; ZCCHC17 (BioGRID) [PMID 33961781]; ZCCHC7 (IntAct/BioGRID) [PMID 28514442, 33961781]; ZDBF2 (IntAct/BioGRID) [PMID 28514442]; ZFP62 (BioGRID) [PMID 33961781]; ZNF121 (BioGRID) [PMID 33961781]; ZNF184 (IntAct/BioGRID) [PMID 28514442]; ZNF189 (BioGRID) [PMID 33961781]; ZNF22 (BioGRID) [PMID 33961781]; ZNF317 (BioGRID) [PMID 33961781]; ZNF354A (IntAct/BioGRID) [PMID 28514442, 33961781]; ZNF397 (BioGRID) [PMID 33961781]; ZNF445 (BioGRID) [PMID 33961781]; ZNF483 (BioGRID) [PMID 33961781].
RPL28 interacts with ZNF512 (BioGRID) [PMID 33961781]; ZNF624 (BioGRID) [PMID 33961781]; ZNF629 (BioGRID) [PMID 33961781]; ZNF644 (IntAct/BioGRID) [PMID 28514442]; ZNF70 (BioGRID) [PMID 33961781]; ZNF724 (BioGRID) [PMID 33961781]; ZNF746 (BioGRID) [PMID 25315684]; ZNF768 (BioGRID) [PMID 33961781]; ZNF770 (BioGRID) [PMID 33961781]; ZNF771 (BioGRID) [PMID 33961781]; ZNF777 (BioGRID) [PMID 33961781]; ZNF865 (IntAct/BioGRID) [PMID 28514442, 33961781]; ZRANB1 (BioGRID) [PMID 35944360].
RPL28 is in a complex with ACTA2 (CORUM) [PMID 12777385]; ACTG2 (CORUM) [PMID 12777385]; BRIX1 (CORUM) [PMID 12777385]; DDX21 (CORUM) [PMID 12777385]; DHX9 (CORUM) [PMID 12777385]; DICER1 (CORUM) [PMID 17507929]; EBNA1BP2 (CORUM) [PMID 12777385]; EEF1A1 (CORUM) [PMID 12777385]; EEF2 (CORUM) [PMID 12777385]; EIF6 (CORUM) [PMID 17507929]; FAU (CORUM) [PMID 14681386]; FBL (CORUM) [PMID 12777385]; GNL3 (CORUM) [PMID 12777385]; H1-10 (CORUM) [PMID 12777385]; H1-3 (CORUM) [PMID 12777385]; H2BC14 (CORUM) [PMID 12777385]; HNRNPA1 (CORUM) [PMID 12777385]; HNRNPM (CORUM) [PMID 12777385]; HNRNPU (CORUM) [PMID 12777385]; IGF2BP1 (CORUM) [PMID 12777385]; ILF2 (CORUM) [PMID 12777385]; ILF3 (CORUM) [PMID 12777385]; LUC7L2 (CORUM) [PMID 12777385]; LYAR (CORUM) [PMID 12777385]; MOV10 (CORUM) [PMID 17507929].
RPL28 is in a complex with MYBBP1A (CORUM) [PMID 12777385]; NAP1L1 (CORUM) [PMID 12777385]; NCL (CORUM) [PMID 12777385]; NOLC1 (CORUM) [PMID 12777385]; NOP56 (CORUM) [PMID 12777385]; NOP58 (CORUM) [PMID 12777385]; NPM1 (CORUM) [PMID 12777385]; PWP1 (CORUM) [PMID 12777385]; RBM28 (CORUM) [PMID 12777385]; RNA28S5 (IntAct) [PMID 14681455, 25901680, 26684695, 30075139, 34081545, 36517592]; RNA5-8S5 (IntAct) [PMID 14681455, 25901680, 26684695, 30075139, 34081545, 36517592]; RNA5S17 (IntAct) [PMID 14681455, 25901680, 26684695, 30075139, 34081545, 36517592]; RPL10 (IntAct/CORUM) [PMID 12777385, 14681386, 14681455, 25901680, 26684695, 30075139 and 2 more]; RPL10A (IntAct/CORUM) [PMID 12777385, 14681386, 14681455, 17507929, 25901680, 26684695 and 3 more]; RPL10L (IntAct) [PMID 14681455, 25901680, 30075139]; RPL11 (IntAct/CORUM) [PMID 12777385, 14681386, 14681455, 17507929, 25901680, 26684695 and 3 more]; RPL12 (IntAct/CORUM) [PMID 12777385, 14681386, 14681455, 17507929, 25901680, 26684695 and 3 more]; RPL13 (IntAct/CORUM) [PMID 12777385, 14681386, 14681455, 17507929, 25901680, 26684695 and 3 more]; RPL13A (IntAct/CORUM) [PMID 12777385, 14681386, 14681455, 25901680, 26684695, 30075139 and 2 more]; RPL14 (IntAct/CORUM) [PMID 12777385, 14681386, 14681455, 17507929, 25901680, 26684695 and 3 more]; RPL15 (IntAct/CORUM) [PMID 12777385, 14681386, 14681455, 17507929, 25901680, 26684695 and 3 more]; RPL17 (IntAct/CORUM) [PMID 12777385, 14681386, 14681455, 25901680, 26684695, 30075139 and 2 more]; RPL18 (IntAct/CORUM) [PMID 12777385, 14681386, 14681455, 25901680, 26684695, 30075139 and 2 more]; RPL18A (IntAct/CORUM) [PMID 12777385, 14681386, 14681455, 17507929, 25901680, 26684695 and 3 more]; RPL19 (IntAct/CORUM) [PMID 12777385, 14681386, 14681455, 17507929, 25901680, 26684695 and 3 more].
RPL28 is in a complex with RPL21 (IntAct/CORUM) [PMID 12777385, 14681386, 14681455, 17507929, 25901680, 26684695 and 3 more]; RPL22 (CORUM) [PMID 12777385, 14681386]; RPL23 (IntAct/CORUM) [PMID 12777385, 14681386, 14681455, 25901680, 26684695, 30075139 and 2 more]; RPL23A (IntAct/CORUM) [PMID 12777385, 14681386, 14681455, 25901680, 26684695, 30075139 and 2 more]; RPL24 (IntAct/CORUM) [PMID 12777385, 14681386, 14681455, 25901680, 26684695, 30075139 and 2 more]; RPL26 (CORUM) [PMID 12777385, 14681386]; RPL27 (IntAct/CORUM) [PMID 12777385, 14681386, 14681455, 17507929, 25901680, 26684695 and 3 more]; RPL27A (IntAct/CORUM) [PMID 12777385, 14681386, 14681455, 25901680, 26684695, 30075139 and 2 more]; RPL29 (IntAct/CORUM) [PMID 12777385, 14681386, 14681455, 25901680, 26684695, 30075139 and 2 more]; RPL3 (IntAct/CORUM) [PMID 12777385, 14681386, 14681455, 25901680, 30075139]; RPL30 (IntAct/CORUM) [PMID 12777385, 14681386, 14681455, 17507929, 25901680, 26684695 and 3 more]; RPL31 (IntAct/CORUM) [PMID 12777385, 14681386, 14681455, 25901680, 26684695, 30075139 and 2 more]; RPL32 (IntAct/CORUM) [PMID 12777385, 14681386, 14681455, 17507929, 25901680, 26684695 and 3 more]; RPL34 (IntAct/CORUM) [PMID 14681386, 14681455, 17507929, 25901680, 26684695, 30075139 and 2 more]; RPL35 (IntAct/CORUM) [PMID 12777385, 14681386, 14681455, 25901680, 26684695, 30075139 and 2 more]; RPL35A (IntAct/CORUM) [PMID 12777385, 14681386, 14681455, 17507929, 25901680, 26684695 and 3 more]; RPL36 (IntAct/CORUM) [PMID 12777385, 14681386, 14681455, 17507929, 25901680, 26684695 and 3 more]; RPL36A (IntAct/CORUM) [PMID 12777385, 14681386, 14681455, 25901680, 26684695, 30075139 and 2 more]; RPL37 (IntAct/CORUM) [PMID 14681386, 14681455, 25901680, 26684695, 30075139, 34081545 and 1 more]; RPL37A (IntAct/CORUM) [PMID 12777385, 14681386, 14681455, 17507929, 25901680, 26684695 and 3 more]; RPL38 (IntAct/CORUM) [PMID 14681386, 14681455, 25901680, 26684695, 30075139, 34081545 and 1 more]; RPL39 (IntAct/CORUM) [PMID 12777385, 14681386, 14681455, 25901680, 26684695, 30075139 and 2 more]; RPL39L (IntAct) [PMID 14681455, 25901680, 30075139]; RPL3L (IntAct) [PMID 14681455, 25901680, 26684695, 30075139, 34081545, 36517592]; RPL4 (IntAct/CORUM) [PMID 12777385, 14681386, 14681455, 25901680, 26684695, 30075139 and 2 more].
RPL28 is in a complex with RPL41 (IntAct/CORUM) [PMID 14681386, 14681455, 25901680, 26684695, 30075139, 34081545 and 1 more]; RPL5 (IntAct/CORUM) [PMID 12777385, 14681386, 14681455, 25901680, 26684695, 30075139 and 2 more]; RPL6 (IntAct/CORUM) [PMID 12777385, 14681386, 14681455, 25901680, 26684695, 30075139 and 2 more]; RPL7 (IntAct/CORUM) [PMID 12777385, 14681386, 14681455, 17507929, 25901680, 26684695 and 3 more]; RPL7A (IntAct/CORUM) [PMID 12777385, 14681386, 14681455, 17507929, 25901680, 26684695 and 3 more]; RPL8 (IntAct/CORUM) [PMID 12777385, 14681386, 14681455, 25901680, 26684695, 30075139 and 2 more]; RPL9 (IntAct/CORUM) [PMID 12777385, 14681386, 14681455, 25901680, 26684695, 30075139 and 2 more]; RPL9P7 (IntAct/CORUM) [PMID 12777385, 14681386, 14681455, 25901680, 26684695, 30075139 and 2 more]; RPL9P8 (IntAct/CORUM) [PMID 12777385, 14681386, 14681455, 25901680, 26684695, 30075139 and 2 more]; RPLP0 (IntAct/CORUM) [PMID 12777385, 14681386, 14681455, 25901680, 26684695, 30075139 and 2 more]; RPLP1 (IntAct/CORUM) [PMID 12777385, 14681386, 14681455, 17507929, 25901680, 26684695 and 3 more]; RPLP2 (IntAct/CORUM) [PMID 12777385, 14681386, 14681455, 17507929, 25901680, 26684695 and 3 more]; RPS10 (CORUM) [PMID 14681386]; RPS11 (CORUM) [PMID 12777385, 14681386]; RPS12 (CORUM) [PMID 12777385, 14681386]; RPS13 (CORUM) [PMID 12777385, 14681386]; RPS14 (CORUM) [PMID 12777385, 14681386]; RPS15 (CORUM) [PMID 12777385, 14681386]; RPS15A (CORUM) [PMID 12777385, 14681386]; RPS16 (CORUM) [PMID 12777385, 14681386]; RPS17 (CORUM) [PMID 12777385, 14681386]; RPS18 (CORUM) [PMID 12777385, 14681386]; RPS19 (CORUM) [PMID 14681386]; RPS2 (CORUM) [PMID 12777385, 14681386]; RPS20 (CORUM) [PMID 14681386].
RPL28 is in a complex with RPS21 (CORUM) [PMID 14681386]; RPS23 (CORUM) [PMID 12777385, 14681386]; RPS24 (CORUM) [PMID 12777385, 14681386]; RPS25 (CORUM) [PMID 14681386]; RPS26 (CORUM) [PMID 14681386]; RPS27 (CORUM) [PMID 14681386]; RPS27A (CORUM) [PMID 14681386]; RPS28 (CORUM) [PMID 14681386]; RPS29 (CORUM) [PMID 12777385, 14681386]; RPS3 (CORUM) [PMID 14681386]; RPS3A (CORUM) [PMID 12777385, 14681386]; RPS4X (CORUM) [PMID 14681386]; RPS4Y1 (CORUM) [PMID 14681386]; RPS5 (CORUM) [PMID 14681386]; RPS6 (CORUM) [PMID 12777385, 14681386]; RPS7 (CORUM) [PMID 12777385, 14681386]; RPS8 (CORUM) [PMID 12777385, 14681386]; RPS9 (CORUM) [PMID 12777385, 14681386]; RPSA (CORUM) [PMID 14681386]; RSL1D1 (CORUM) [PMID 12777385]; RSL24D1 (CORUM) [PMID 17507929]; SCYL2 (CORUM) [PMID 12777385]; SLC25A5 (CORUM) [PMID 12777385]; SNU13 (CORUM) [PMID 12777385]; SRP14 (CORUM) [PMID 12777385].
RPL28 is in a complex with SRPK1 (CORUM) [PMID 12777385]; TCOF1 (CORUM) [PMID 12777385]; TOP1 (CORUM) [PMID 12777385]; TUBA1A (CORUM) [PMID 12777385]; TUBB1 (CORUM) [PMID 12777385]; TUFM (CORUM) [PMID 12777385]; U2AF1 (CORUM) [PMID 12777385]; U2AF2 (CORUM) [PMID 12777385]; UBA52 (IntAct/CORUM) [PMID 14681386, 14681455, 25901680, 26684695, 30075139, 34081545 and 1 more]; YBX1 (CORUM) [PMID 12777385].